Relations of Homo sapiens GPR173 in curated interaction databases, through Pathway Commons

GPR173 interacts with ACP2 (BioGRID) [PMID 33961781]; APOB (BioGRID) [PMID 33961781]; ARL6IP5 (BioGRID) [PMID 33961781]; ATP13A3 (BioGRID) [PMID 33961781]; ATP1A3 (BioGRID) [PMID 33961781]; ATP2A3 (BioGRID) [PMID 33961781]; ATP2B1 (BioGRID) [PMID 33961781]; ATP2B2 (BioGRID) [PMID 33961781]; ATP2B4 (BioGRID) [PMID 33961781]; CBX6 (IntAct/BioGRID) [PMID 26186194, 28514442, 33961781]; CDIPT (BioGRID) [PMID 33961781]; CDS2 (BioGRID) [PMID 33961781]; CELSR2 (BioGRID) [PMID 33961781]; CERS2 (BioGRID) [PMID 33961781]; CIB1 (BioGRID) [PMID 33961781]; CMTM6 (BioGRID) [PMID 33961781]; CNNM4 (BioGRID) [PMID 33961781]; DERL2 (BioGRID) [PMID 33961781]; ERGIC2 (BioGRID) [PMID 33961781]; ERMP1 (BioGRID) [PMID 33961781]; FIRRM (BioGRID) [PMID 33961781]; GOLGA5 (BioGRID) [PMID 33961781]; GPAA1 (BioGRID) [PMID 33961781]; GPAT4 (BioGRID) [PMID 33961781]; GPRC5C (BioGRID) [PMID 33961781].
GPR173 interacts with MAOB (BioGRID) [PMID 33961781]; NDUFAF1 (BioGRID) [PMID 33961781]; PIGG (BioGRID) [PMID 33961781]; PIGS (BioGRID) [PMID 33961781]; PIGU (BioGRID) [PMID 33961781]; PTDSS2 (BioGRID) [PMID 33961781]; RABL3 (BioGRID) [PMID 33961781]; RBKS (BioGRID) [PMID 33961781]; SIGMAR1 (BioGRID) [PMID 33961781]; SLC30A7 (BioGRID) [PMID 33961781]; SLC39A10 (BioGRID) [PMID 33961781]; SLC39A4 (BioGRID) [PMID 33961781]; SLC5A3 (BioGRID) [PMID 33961781]; SNCG (BioGRID) [PMID 33961781]; STARD3 (BioGRID) [PMID 33961781]; SURF4 (BioGRID) [PMID 33961781]; TMEM161A (BioGRID) [PMID 33961781]; TMEM259 (BioGRID) [PMID 33961781]; TPCN1 (BioGRID) [PMID 33961781]; UNC93B1 (BioGRID) [PMID 33961781]; VKORC1L1 (BioGRID) [PMID 33961781]; WFS1 (BioGRID) [PMID 33961781]; XPO5 (BioGRID) [PMID 33961781]; YIPF3 (BioGRID) [PMID 33961781].